GCLC (Homo sapiens): relations recorded in curated interaction databases

GCLC interacts with AGL (BioGRID) [PMID 26344197]; APEX1 (BioGRID) [PMID 28986522]; CCL22 (IntAct/BioGRID) [PMID 21988832]; CUL3 (BioGRID) [PMID 35563538]; CUL4A (BioGRID) [PMID 32235678]; DHRS11 (BioGRID) [PMID 26344197]; DPH5 (BioGRID) [PMID 26344197]; ELAVL1 (BioGRID) [PMID 19322201]; F2 (BIND) [PMID 1856869]; GCLM (IntAct/BioGRID) [PMID 9675072, 9841880, 26344197, 28514442, 33961781]; HNRNPDL (BioGRID) [PMID 35831314]; HNRNPH1 (BioGRID) [PMID 26760575]; MAX (BIND) [PMID 12808131]; MYC (BIND) [PMID 12808131]; NAA50 (BioGRID) [PMID 35831314]; NMD3 (IntAct/BioGRID) [PMID 28514442]; PAK4 (BioGRID) [PMID 35831314]; PAXIP1 (BioGRID) [PMID 22990118]; PPID (BioGRID) [PMID 22863883]; PRKN (BioGRID) [PMID 35256949, 35509820]; PRR16 (BioGRID) [PMID 33961781]; STAU1 (BioGRID) [PMID 30948266]; TAF1 (BIND) [PMID 12808131]; TRIM67 (BioGRID) [PMID 36215168]; TYW3 (IntAct/BioGRID) [PMID 28514442, 33961781].
GCLC interacts with ZRANB1 (BioGRID) [PMID 33853758, 35944360].
GCLC is in a complex with GCLM (IntAct/CORUM) [PMID 9675072, 9841880, 14681455, 21657237].